GO term: peptidoglycan catabolic process
Species: Bos taurus
Database: Gene Ontology annotations
Description: The chemical reactions and pathways resulting in the breakdown of peptidoglycans, any of a class of glycoconjugates found in bacterial cell walls and consisting of long glycan strands of alternating residues of beta-(1,4) linked N-acetylglucosamine and N-acetylmuramic acid, cross-linked by short peptides.
Identifier: GO:0009253
Synonyms: murein catabolic process; murein catabolism; peptidoglycan breakdown; peptidoglycan catabolism; peptidoglycan degradation
Parent terms: is a peptidoglycan metabolic process; is a glycosaminoglycan catabolic process
Aspect: biological process
Evidence codes: IEA electronic annotation

Genes annotated directly: involved in, IEA (5):
- PGLYRP2 (peptidoglycan recognition protein 2)
- PGLYRP1 (peptidoglycan recognition protein 1)
- PGLYRP4 (peptidoglycan recognition protein 4)
- PGLYRP3 (peptidoglycan recognition protein 3)
- LYG2 (lysozyme g2)
